AXIN2-related polyposis
Homo sapiens, Orphanet rare diseases and associated genes

Identifier: ORPHA:401911
Parent terms: is a Malformation syndrome with odontal and/or periodontal component; is a Intestinal polyposis syndrome

Associated genes (1):
- AXIN2 (axin 2): disease-causing germline mutation(s), PMID:23838596
